Set: P granule (GO:0043186)
Species: Caenorhabditis elegans
Database: WormEnrichr library GO Cellular Component AutoRIF Predicted zscore
Set type: genes predicted for the term from their co-expression with genes already linked to it

Genes (200):
acs-13, aka-1, ani-1, apr-1, athp-1, B0511.12, bltp-2, C01F1.6, C06A1.4, C08F8.3, C27C12.3, C27D9.1, C28A5.1, C32D5.10, C49F5.6, C50B6.3, C50E3.5, C50F2.2, cbd-1, cdc-25.1, cdc-48.1, ced-3, cgh-1, chs-1, citk-2,
clk-2, cpb-3, cpg-1, crml-1, cye-1, D1044.6, dagl-2, deps-1, dgtr-1, dna-2, dnj-5, dock-11, drp-1, ect-2, egg-2, egg-3, egg-6, ent-5, F02E8.4, F19B10.5, F23D12.2, F26F2.7, F26G1.1, F31F6.1, F31F6.2,
F31F6.3, F33E11.3, F45F2.10, F46B6.5, F55A12.5, F56C9.10, gla-3, gld-1, gld-3, gld-4, glp-1, gon-14, gon-4, gsox-1, gyg-2, H04D03.2, hcp-1, him-1, hpo-40, hrde-1, hsr-9, icp-1, ifet-1, ima-1, ima-2,
imb-2, ints-2, isw-1, K09E3.7, K12D12.5, kin-4, klp-19, larp-5, lat-1, let-711, lex-1, lin-36, lotr-1, M106.2, maco-1, marc-3, mask-1, mcm-2, meg-1, meg-2, meg-4, mel-28, memi-1, memi-2, memi-3,
mes-1, mex-1, mex-5, mex-6, mip-1, mip-2, mre-11, mrp-4, mrp-7, msh-6, mut-7, nasp-2, nefr-1, nemp-1, nmy-2, nos-1, nos-3, npp-10, npp-14, npp-21, npp-3, npp-7, npp-8, npp-9, ntl-2.2,
oma-2, oops-1, orc-1, par-3, par-4, pgap-1, picc-1, plk-1, pold-1, pole-1, pqn-59, ptc-1, ptr-2, puf-10, puf-11, puf-3, puf-5, puf-6, puf-7, pup-2, R04D3.3, R06C7.2, R119.1, rad-54.L, rcor-1,
rev-3, rga-3, rict-1, rme-2, rmh-1, rnp-8, rskn-1, samp-1, sel-5, sep-1, sin-3, smc-4, smc-6, spn-4, sqv-5, srgp-1, sumv-1, sun-1, sup-17, sur-2, T07C4.3, T11G6.5, T19B4.5, tbc-2, tbcd-1,
tim-1, tlk-1, trcs-2, uba-1, ubq-1, ubr-5, ufd-3, unc-71, usip-1, W04A8.6, W06B4.1, wago-1, wdr-5.3, wee-1.3, xnd-1, Y43E12A.3, Y48G1C.8, Y56A3A.16, Y57A10A.31, zif-1, ZK688.5, ztf-20, zwl-1, zyg-11, zyg-9
